Angiotensinogen messenger RNA (AGT mRNA)
Therapeutic Target Database, clinical trial target

Gene: AGT
Synonyms: Serpin A8 (mRNA)
Class: mRNA target
Function: Essential component of the renin-angiotensin system (RAS), a potent regulator of blood pressure, body fluid and electrolyte homeostasis. {ECO:0000269|PubMed:10619573, ECO:0000269|PubMed:1132082, ECO:0000269|PubMed:17138938}.; [Angiotensin-2]: Acts directly on vascular smooth muscle as a potent vasoconstrictor, affects cardiac contractility and heart rate through its action on the sympathetic nervous system, and alters renal sodium and water absorption through its ability to stimulate the zona glomerulosa cells of the adrenal cortex to synthesize and secrete aldosterone (PubMed:10619573, PubMed:17138938). Acts by binding to angiotensin receptors AGTR1 and AGTR2 (PubMed:1567413). Also binds the DEAR/FBXW7-AS1 receptor (By similarity). {ECO:0000250|UniProtKB:P01015, ECO:0000269|PubMed:10619573, ECO:0000269|PubMed:1567413, ECO:0000269|PubMed:17138938}.; [Angiotensin-3]: Stimulates aldosterone release. {ECO:0000269|PubMed:1132082}.; [Angiotensin 1-7]: Is a ligand for the G-protein coupled receptor MAS1 (By similarity). Has vasodilator and antidiuretic effects. Has an antithrombotic effect that involves MAS1-mediated release of nitric oxide from platelets (By similarity). {ECO:0000250|UniProtKB:P11859}.

Drugs by highest clinical status
Phase 2: Zilebesiran; ION904
